Organism: Homo sapiens
Source: ChEA3 tissue library, muscle
Content: genes co-expressed with the factor in samples of this tissue

Co-expressed genes (300):
HS3ST6, KRT5, KRT10, IGFL1, KRT15, MPPED1, KRT1, KLRG2, KRTDAP, KRT13, RHOV, SCEL, DCT, KRT4, GRHL3, EDARADD, SACK1C, FOXN1, RHBDL3, RP5-862P8.2, HOXD13, S100A14, ZIC5, RBM11, LBR,
NKX2-8, RPS2, CKMT1B, DSC3, BCL11B, HMX2, RNF138, TRIM29, PGLYRP4, PRDM13, FOXI3, ZIC2, CAMKV, IVL, CKMT1A, MAP7D2, RPS4X, CRYGD, BARHL2, SCML2, CDC7, NKX2-4, NMU, ASCL4, TFAP2A,
MNX1, BEND4, CDC25A, CASP2, SLAIN1, ANKRD34B, DUSP9, SPDYC, FANCI, EXO1, HMGN2, GFI1, LARGE2, EDAR, CALCB, NKX2-2, MUC15, DHFR, SMC1A, HNRNPA1, RP11-819M15.2, RFC5, DMBX1, RFC3, DLX4,
ZIC3, NKX2-1, BEX5, FOXB1, RRM2P3, NUP62CL, CITED1, LGALS7B, PRSS16, USP1, SMIM45, CNOT6, EVPL, A2ML1, AC007919.18, RPL36A, HMGN1, PARP1, LMX1B, PDX1, BARX2, MZT1, PLAC1, GLB1L2, EEF1G,
NUP210, FOXG1, SFTA3, ASF1B, CDK2, NUP205, TIMELESS, HMX1, ZBTB33, WNT3A, MAD2L1, FOXRED2, RPS3A, IRS4, DTL, MCM4, TP73, RPSA, BLM, ZCCHC12, CD19, LYPD3, CDC45, RUMY4, RRP1B,
CDC6, DSG1, RDM1, CARMIL3, E2F2, SEPTIN3, CDT1, NCAPD3, RP6-24A23.6, FOXC1, YWHAE, RPL4, GPRASP2, NEMP1, HOXD10, MMD2, UTF1, HPRT1, BCOR, GLA, RADX, TICRR, ESPL1, FANCD2, NCAPG2,
TOMM20, RAB6D, AC091654.7, ARHGAP19, MAGEB2, GINS1, MCM3, RPL5, TFAP2C, RBBP4, CSNK1E, OTX1, FANCA, RNASEH2A, PABIR2, MYT1, TUBBP5, AGK, GSTM3P1, GPR27, DACH1, EMILIN3, MYBL2, FGF20, E2F6P4,
CRYGFP, NUP133, NKX1-2, ESX1, NUCKS1, MCM2, CDK1, H2BW1, HMGN1P35, BEX2, PRELID1P1, SRP9, ZWINT, FBXO5, TMPO, FBL, ALG6, RAC3, JPT2, HBQ1, AP000936.1, RPL9, MSH2, PAX9, EN2,
PSIP1, PTGES3, WIF1, RP11-746P2.3, HAUS6, GRID2IP, CTD-2105E13.6, RPL39, SERBP1, RFC2, SYNGR4, GXYLT1, CCT4, MAPK8IP2, SLC27A2, TMEM106C, NKRF, USH1G, MIS18A, RBBP7, RP11-599J14.2, PMAIP1, NUP160, HNRNPA3, OVOL2,
MSH6, HDAC1, CYP4F22, RP11-423H2.1, CDCA5, PYGL, DARS2, FGF19, RAD51AP1, SNRPB, KHDRBS1, SMARCC1, SLC35B4, PCNA, PRC1, CAPNS2, HNRNPA1P26, PTCH1, POU3F2, FANCG, RCC2, MAP7, RAD54L, CERS3, MCM10,
ARF1, KRT222, DESI2, LIG1, CDCA7, GLO1, TROAP, GPC5, NUSAP1, HOOK1, LRCH2, ERO1B, GMNN, POLA2, DCLRE1A, COCH, NR5A1, SHISA8, GLS2, RUMY2, CLPSL2, RPL8, AD000091.3, RPS7, PSPC1P2,
MCM6, XRCC6, RPL7A, NCAPH, CENPH, CCDC117, DONSON, SNX10, HACD3, SP9, NDC1, VHL, FIGNL1, PHGDH, CAMSAP3, SFXN1, RUMY1, PRSS30P, SPIN4, SLC18B1, HEY1, THOC3, SMARCD1, RMI2, SPRR3

Transcription factor: SOX21 (SRY-box transcription factor 21)
